Disease: Familial Amyloid Neuropathy, Portuguese Type
Species: Homo sapiens
Database: DisGeNET, all sources
UMLS: C0268384
Class: Disease or Syndrome

Score 0.3 or more (1):
TTR

Score below 0.1, mostly text-mined (5):
- APOE (apolipoprotein E)
- FAP (fibroblast activation protein alpha)
- LYZ (lysozyme)
- ATXN3 (ataxin 3)
- PTPN13 (protein tyrosine phosphatase non-receptor type 13)
